Organism: Homo sapiens
Source: Enrichr library ClinVar 2025
Set type: genes associated with a disease
Resource: https://www.ncbi.nlm.nih.gov/clinvar/

Genes (25):
- ACTA1 (actin alpha 1, skeletal muscle)
- ADGRG6 (adhesion G protein-coupled receptor G6)
- ADSS1 (adenylosuccinate synthase 1)
- ASCC1 (activating signal cointegrator 1 complex subunit 1)
- ASPM (assembly factor for spindle microtubules)
- AVEN (apoptosis and caspase activation inhibitor)
- CHRNG (cholinergic receptor nicotinic gamma subunit)
- FBLN1 (fibulin 1)
- GLDN (gliomedin)
- LGI4 (leucine rich repeat LGI family member 4)
- MYH3 (myosin heavy chain 3)
- NEB (nebulin)
- PIEZO2 (piezo type mechanosensitive ion channel component 2)
- RYR1 (ryanodine receptor 1)
- RYR3 (ryanodine receptor 3)
- SCN8A (sodium voltage-gated channel alpha subunit 8)
- SCYL2 (SCY1 like pseudokinase 2)
- SETBP1 (SET binding protein 1)
- SLC35A3 (solute carrier family 35 member A3)
- SYNE1 (spectrin repeat containing nuclear envelope protein 1)
- TNNI2 (troponin I2, fast skeletal type)
- TNNT3 (troponin T3, fast skeletal type)
- TOR1A (torsin family 1 member A)
- TPM2 (tropomyosin 2)
- VPS13D (vacuolar protein sorting 13 homolog D)

Gene set: ARTHROGRYPOSIS MULTIPLEX CONGENITA
